PMC7000332-main.nxml--AKT3 AKT3
Homo sapiens, Enrichr library Rummagene kinases

Study: PMC7000332
Set type: gene sets mined from supplementary tables of open-access papers
Resource: https://rummagene.com/

Genes (30):
- RAD50 (RAD50 double strand break repair protein)
- PAK3 (p21 (RAC1) activated kinase 3)
- CDK8 (cyclin dependent kinase 8)
- DAXX (death domain associated protein)
- ASXL1 (ASXL transcriptional regulator 1)
- BTK (Bruton tyrosine kinase)
- INPP4B (inositol polyphosphate-4-phosphatase type II B)
- EPHA2 (EPH receptor A2)
- HRAS (HRas proto-oncogene, GTPase)
- KDM6A (lysine demethylase 6A)
- PIK3CA (phosphatidylinositol-4,5-bisphosphate 3-kinase catalytic subunit alpha)
- CREBBP (CREB binding lysine acetyltransferase)
- NLRP3 (NLR family pyrin domain containing 3)
- FLT3 (fms related receptor tyrosine kinase 3)
- RNF43 (ring finger protein 43)
- CD79A (CD79a molecule)
- YES1 (YES proto-oncogene 1, Src family tyrosine kinase)
- MEN1 (menin 1)
- CCN6 (cellular communication network factor 6)
- FGF23 (fibroblast growth factor 23)
- MAP2K3 (mitogen-activated protein kinase kinase 3)
- ERCC4 (ERCC excision repair 4, endonuclease catalytic subunit)
- PRKACA (protein kinase cAMP-activated catalytic subunit alpha)
- FANCC (FA complementation group C)
- SMARCB1 (SWI/SNF related BAF chromatin remodeling complex subunit B1)
- STAT4 (signal transducer and activator of transcription 4)
- BARD1 (BRCA1 associated RING domain 1)
- TNFRSF14 (TNF receptor superfamily member 14)
- GNA11 (G protein subunit alpha 11)
- SHH (sonic hedgehog signaling molecule)
